Organism: Danio rerio
Source: Gene Ontology annotations
Aspect: molecular function
Evidence codes: IEA electronic annotation; IPI physical interaction

Genes annotated directly (1):
- taf3 (TAF3 RNA polymerase II, TATA box binding protein (TBP)-associated facto): enables, IPI with tbpl2 (has input tbpl2) PMID:19777587

Genes annotated directly: enables, IEA (6):
crebbpa, crebbpb, ep300a, ep300b, hdac1, hdac11

Further genes annotated to more specific terms (39):
atf4a, bcl10, cdkn2d, cnot1, commd6, crtc1a, crtc1b, crtc2, crtc3, ctnnb1, faf1, jupa, jupb, kdm1a, lrif1, med1, med1l, mlx, ncoa1, ncoa2, ncoa3, ncor1, nfkbiaa, nr0b2a, nr4a3,
nsd1a, nsd1b, pagr1, prkcbb, runx2b, sin3aa, sin3ab, smarce1, tacc1, tbx5a, tnni3k, wwp2, zfpm1, zfpm2a

GO term: DNA-binding transcription factor binding
Binding to a DNA-binding transcription factor, a protein that interacts with a specific DNA sequence (sometimes referred to as a motif) within the regulatory region of a gene to modulate transcription.
Identifier: GO:0140297
Parent terms: is a transcription factor binding
Child terms with annotated genes: cAMP response element binding protein binding (5); bHLH transcription factor binding (1); RNA polymerase II-specific DNA-binding transcription factor binding (34)
